GeneRIF Biological Term Annotations
Organism: Homo sapiens
Source: Harmonizome
Statements describing functions of genes distilled from biomedical publications

cxcl12cxcl4: CXCL12, CXCR4
riok2: CRTC2, RIOK2
  RIO kinase 2.  (NCBI Entrez Gene Database, 55781)
dlgap5: DLGAP5, NOTCH3
  discs, large (Drosophila) homolog-associated protein 5.  (NCBI Entrez Gene Database, 9787)
pipkiibetamediated: CDH1, PIP4K2B, VDR
tubb2b: TUBA1A, TUBB2B
  tubulin, beta 2B class IIb. The protein encoded by this gene is a beta isoform of tubulin, which binds GTP and is a major component of microtubules. This gene is highly similar to TUBB2A and TUBB2C. Defects in this gene are a cause of asymmetric polymicrogyria. [provided by RefSeq, Mar 2010] (NCBI Entrez Gene Database, 347733)
slc1a4: EIF4EBP1, SLC1A4, SQSTM1
  solute carrier family 1 (glutamate/neutral amino acid transporter), member 4.  (NCBI Entrez Gene Database, 6509)
ciapin1: ABCB1, ABCC1, BAX, BCL2, CIAPIN1, SLC9A1
  cytokine induced apoptosis inhibitor 1. CIAPIN1 is a cytokine-induced inhibitor of apoptosis with no relation to apoptosis regulatory molecules of the BCL2 (MIM 151430) or CASP (see MIM 147678) families. Expression of CIAPIN1 is dependent on growth factor stimulation (Shibayama et al., 2004 [PubMed 14970183]).[supplied by OMIM, Mar 2008] (NCBI Entrez Gene Database, 57019)
cd274: CD274, NFKB1, PDCD1, PDCD1LG2, STAT3
  CD274 molecule.  (NCBI Entrez Gene Database, 29126)
snf2l: BAZ1A, CREBBP, SMARCA1, SMARCA5, SP1
tfkappab: F3, HDAC3
phytosterol: ABCG8, ABO
d1h3: DRD1, HRH3
plaa1a2: ITGB3, MTHFR
gulp1: GULP1, LRP1
  GULP, engulfment adaptor PTB domain containing 1. The protein encoded by this gene is an adapter protein necessary for the engulfment of apoptotic cells by phagocytes. Several transcript variants, some protein coding and some thought not to be protein coding, have been found for this gene. [provided by RefSeq, Nov 2011] (NCBI Entrez Gene Database, 51454)
nmd3: NMD3, XPO1
  NMD3 ribosome export adaptor. Ribosomes are composed of 60S and 40S subunits that are assembled in the nucleolus and exported to the cytoplasm through nuclear pore complexes in the nuclear envelope. NMD3 is an adaptor for 60S subunit export via the CRM1 (XPO1; MIM 602559) pathway (Trotta et al., 2003 [PubMed 12773398]).[supplied by OMIM, Mar 2008] (NCBI Entrez Gene Database, 51068)
cdk3: ATF1, CCNC, CDK3, CDK8, RB1
  cyclin-dependent kinase 3. This gene encodes a member of the cyclin-dependent protein kinase family. The protein promotes entry into S phase, in part by activating members of the E2F family of transcription factors. The protein also associates with cyclin C and phosphorylates the retinoblastoma 1 protein to promote exit from G0. [provided by RefSeq, Jul 2008] (NCBI Entrez Gene Database, 1018)
disintegration: ERCC4, F8, PKP3, PLAT, VWF, ZEB1
timd4: ANGPTL3, APOA5, TIMD4
il23rrs11805303: IL23R, NOD2, PTPN2
tfrtf: TF, TFRC
sec61alpha: HSPA5, SEC61A1
oga: OGA, MIR539, MUTYH, NEWENTRY, OGT
ddx6me31b: DDX6, EDC3
stk17b: PAX8, STK17B
  serine/threonine kinase 17b.  (NCBI Entrez Gene Database, 9262)
vps37b: VPS37B, VPS37C
  vacuolar protein sorting 37 homolog B (S. cerevisiae).  (NCBI Entrez Gene Database, 79720)
iba57: IBA57, ISCA1, ISCA2
  IBA57, iron-sulfur cluster assembly homolog (S. cerevisiae).  (NCBI Entrez Gene Database, 200205)
ugcg: ACOX1, GNPAT, UGCG
  UDP-glucose ceramide glucosyltransferase. This gene encodes an enzyme that catalyzes the first glycosylation step in the biosynthesis of glycosphingolipids, which are membrane components containing lipid and sugar moieties. The product of this reaction is glucosylceramide, which is the core structure of many glycosphingolipids. [provided by RefSeq, Dec 2014] (NCBI Entrez Gene Database, 7357)
ifnb1: CTNNB1, IFNAR1, IFNB1, WNT2B, WNT9B
  interferon, beta 1, fibroblast.  (NCBI Entrez Gene Database, 3456)
cbpa: COL1A1, COL5A1, NFKB1, TLR4
myo18b: MYO18B, PSMC5
  myosin XVIIIB. The protein encoded by this gene may regulate muscle-specific genes when in the nucleus and may influence intracellular trafficking when in the cytoplasm. The encoded protein functions as a homodimer and may interact with F actin. Mutations in this gene are associated with lung cancer. [provided by RefSeq, Jul 2008] (NCBI Entrez Gene Database, 84700)
